# negative regulation of apoptotic cell clearance

Organism: Rattus norvegicus
Source: Gene Ontology annotations
Aspect: biological process
Evidence codes: ISO sequence orthology; ISS sequence or structural similarity

Any process that stops, prevents or reduces the frequency, rate or extent of apoptotic cell clearance.

Genes annotated directly (2):
- Cd300lf (Cd300 molecule-like family member F): involved in, ISS; ISO
- Hmgb1 (high mobility group box 1): involved in, ISO

Identifier: GO:2000426
Synonyms: negative regulation of apoptotic cell removal; negative regulation of efferocytosis; negative regulation of programmed cell clearance
Parent terms: is a negative regulation of phagocytosis; is a regulation of apoptotic cell clearance
Regulates: negatively regulates apoptotic cell clearance
